# intestinal hypomagnesemia 1

Organism: Homo sapiens
Source: GenCC gene-disease validity submissions

Genes (3):
- TRPM7 (transient receptor potential cation channel subfamily M member 7): moderate (autosomal dominant, ClinGen) PMID:12887921 PMID:30449713
- TRPM6 (transient receptor potential cation channel subfamily M member 6): strong (autosomal recessive, Labcorp Genetics (formerly Invitae)) PMID:251132 PMID:12032570; supportive (autosomal recessive, Orphanet) PMID:12032568 PMID:12032570; strong (autosomal recessive, PanelApp Australia); definitive (autosomal recessive, Natera)
- TRPV6 (transient receptor potential cation channel subfamily V member 6): strong (autosomal recessive, Labcorp Genetics (formerly Invitae)) PMID:29861107 PMID:30144375

Identifier: MONDO:0011176
